Transcription factor: HOXC6 (homeobox C6)
Species: Homo sapiens
Database: ChEA3 tissue library, heart
Content: genes co-expressed with the factor in samples of this tissue

Co-expressed genes (300):
PRSS2 KLHL6 PSMD10P3 AFF3 HABP2 ZNF831 TG KBTBD11 CCNO ZNF366 MYO16 POU2F2 TUT1 FAF1 C10orf90 RP11-466J24.1 SLC27A2 AK9 SH3PXD2B DSC3 FERRY3 RSPH6A ARHGEF18 TMEM101 DIP2C-AS1
C1GALT1P1 RP11-566K19.9 UBXN1 CACNA1I ALOXE3 NEU3 LARP7P3 CFAP97 DNASE1 NEK4 AP3M1 ERLIN2 RP13-582O9.6 HPS5 ADPRS AC008072.1 TGFB3 ANKRD13D TTC23 GPRASP1 SESN3 PRSS59P ICAM5 HEBP2 RP11-506B6.5
U66059.29 MTCL1 ZCCHC3 GOLGA6C PRSS22 DMWD AC110926.4 METTL22 OPN4 CDC50B ZNF671 POU6F2 AFG3L2P1 RP11-76E16.2 RP11-434D2.9 PPIAP7 OR2Z1 TATDN2P1 RAD51AP1P1 CTD-2086L14.1 NOX5 TMEM156 MUC6 MUCL3 PKD1
IL17RB FBXO48 C1QTNF7 CCDC144NL TTC6 HSPA7 PRSS3 TM4SF4 AGBL4 ACSM2B ACSM2A PRPF3 MUTYH DEFA1 LRRTM4 PRPH MYO1H ADH1A GOLGA6L4 TAP2 TOR4A CAPN10 REXO1L6P SLC9A8 MAP3K13
SEC14L2 RAG2 ST8SIA5 SACK1F RTEL1-TNFRSF6B FAM174C DIO2 APOBR PSKH1 HDHD3 STAB2 PPIAP25 TICRR RP11-5P22.1 DTNA EFCAB12 CYP3A5 SMG1P7 NADSYN1 ZBTB46 TBCK MTF1 PCGF1 CNGB1 DNAJC1
WFDC1 GABBR2 PLCB2 SNUPN MPPED2 SCARA3 LGI4 DBT RP11-1212A22.4 FAM20A FHOD1 TTPAL ATAD3B SEMA7A GTF2E2 RIPK1 ALG1L1P SMARCAL1 ITGA4 MARCHF4 REEP1 FOXA2 OTUD7B AC087499.5 TVP23B
CYP17A1 XAF1 RASEF INTS7 DMKN RPGR UTP11 HSBP1 WWP2 PKD1P6 MICALL1 HLF AKIRIN2 WDR3 KRT8P46 WDR72 CLEC16A NSD1 ERCC6 CIRSR RIC3 MYO10 ZMIZ2 EDC4 GTPBP1
CHST14 AKR1C1 SALL4P5 GTF2F1 UVRAG DIP2A TRAPPC4 PKHD1L1 KEAP1 ZNF605 DUT MRPS5 SASH1 FKBP1A LRRC8C SPOCK2 IDH3B VPS53 MGST1 AKNA ALOX12 STK31 FAM228B ZNF280D E2F7
ZC3H13 AGPAT3 CDK16 NAV2 ADCY4 BCL9L KLHL25 GRID2 TINCR BMP1 RP11-505K9.4 FGFR2 EPN1 SETD5 CPVL H3-3B PLEKHA1 EIF3B HNRNPL PTCH1 ZNF142 LONP1 RP11-124L9.2 ABCA9 BAZ2A
RBM6 ARID1B HOXA11 RP11-334L9.1 TRIM8 AMER2 RPSAP52 RPL23AP75 SORCS2 CALHM4 BANK1 WNT4 KRT8P21 NMUR2 GPR32 MIA2 VN1R64P OR2T34 HDGFL1 KRT83 OR10G9 KRT8P34 MUCL1 AC009120.8 DBX1
FAM170A RP11-510M2.4 SLC25A1P1 KRT8P13 GOLM2P1 RP11-209D20.2 SYCN KRT8P37 CYP4F22 FEN1P1 RP11-146F11.3 OR2T3 RP11-359P18.7 OR5M7P DRC1 MCHR1 MARK2P17 KRT8P42 TRPM8 FKBP1C AC018442.1 COL6A5 WDR87 RP11-578F21.4 GLRA4
SLC13A3 HSPA8P5 RP11-482L11.1 GPR88 KRT8P50 RP11-713H12.2 FAM227B RP4-673D20.3 TESK2 RGSL1 SH2D4B ESPNL PACC1 OSM SLC7A4 GP1BA NWD1 FAM186B FOXD1 OPRK1 ZNF239 ADAMTS7P3 RBP5 CHRNB2 BSN
